Organism: Danio rerio
Source: Gene Ontology annotations
Aspect: cellular component
Evidence codes: IBA biological aspect of ancestor

Genes annotated directly (1):
- jam2b (junctional adhesion molecule 2b): is active in, IBA

Further genes annotated to more specific terms (83):
- amot (angiomotin)
- amotl1 (angiomotin like 1)
- amotl2a (angiomotin like 2a)
- amotl2b (angiomotin like 2b)
- arhgap17a (Rho GTPase activating protein 17a)
- arhgap17b (Rho GTPase activating protein 17b)
- arhgef2a (Rho/Rac guanine nucleotide exchange factor 2a)
- ccdc85ca (coiled-coil domain containing 85C, a)
- ccdc85cb (coiled-coil domain containing 85C, b)
- cdh5 (cadherin 5)
- cgna (cingulin a)
- cgnb (cingulin b)
- cldn10b (claudin 10b)
- cldn10d (claudin 10d)
- cldn10e (claudin 10e)
- cldn10l2 (claudin 10-like 2)
- cldn15la (claudin 15-like a)
- cldn15lb (claudin 15-like b)
- cldn18 (claudin 18)
- cldn19 (claudin 19)
- cldn2 (claudin 2)
- cldn20 (claudin 20)
- cldn23.1 (claudin 23.1)
- cldn23.2 (claudin 23.2)
- cldn23l (claudin 23-like)
- cldn26 (claudin 26)
- cldn28 (claudin 28)
- cldn31 (claudin 31)
- cldn34a (claudin 34a)
- cldn35 (claudin 35)
- cldn5b (claudin 5b)
- cldn5c
- cldn7a (claudin 7a)
- cldn7b (claudin 7b)
- cldna (claudin a)
- cldnd (claudin d)
- cldnf (claudin f)
- cldng (claudin g)
- cldnj (claudin j)
- cxadr (CXADR cell adhesion molecule)
- f11r.1 (F11 receptor, tandem duplicate 1)
- frmd4a (FERM domain containing 4A)
- frmd4ba (FERM domain containing 4Ba)
- frmd4bb (FERM domain containing 4Bb)
- jam3a (junctional adhesion molecule 3a)
- jam3b (junctional adhesion molecule 3b)
- lin7a (lin-7 cell polarity scaffold A)
- lin7b (lin-7 cell polarity scaffold B)
- lsr (lipolysis stimulated lipoprotein receptor)
- magi1a (membrane associated guanylate kinase, WW and PDZ domain containing 1a)
- magi1b (membrane associated guanylate kinase, WW and PDZ domain containing 1b)
- magi2b (membrane associated guanylate kinase, WW and PDZ domain containing 2b)
- magi3a (membrane associated guanylate kinase, WW and PDZ domain containing 3a)
- magi3b (membrane associated guanylate kinase, WW and PDZ domain containing 3b)
- marveld2a (MARVEL domain containing 2a)
- marveld2b (MARVEL domain containing 2b)
- mpp7a (MAGUK p55 scaffold protein 7a)
- ocln1 (occludin1)
- oclna (occludin a)
- oclnb (occludin b)
- pals1a (protein associated with LIN7 1, MAGUK p55 family member a)
- pals1b (protein associated with LIN7 1, MAGUK p55 family member b)
- pard3aa (par-3 family cell polarity regulator alpha, a)
- pard3ab (par-3 family cell polarity regulator alpha, b)
- pard3bb (par-3 family cell polarity regulator beta b)
- patj (PATJ crumbs cell polarity complex component)
- popdc1 (popeye domain cAMP effector 1)
- popdc2 (popeye domain cAMP effector 2)
- rab13 (RAB13, member RAS oncogene family)
- si:ch211-250n8.1 (si:ch211-250n8.1)
- si:ch73-61d6.3 (si:ch73-61d6.3)
- si:dkey-92j12.5 (si:dkey-92j12.5)
- tbcd (tubulin folding cofactor D)
- tjp1a
- tjp1b
- tjp2a
- tjp2b
- tjp3
- vapa (VAMP (vesicle-associated membrane protein)-associated protein A)
- vapal (VAMP (vesicle-associated membrane protein)-associated protein A, like)
- vaspb (vasodilator stimulated phosphoprotein b)
- wnk4b (WNK lysine deficient protein kinase 4b)
- yap1 (Yes1 associated transcriptional regulator)

GO term: tight junction
A cell-cell junction that seals cells together in an epithelium in a way that prevents even small molecules from leaking from one side of the sheet to the other.
Identifier: GO:0070160
Synonyms: occluding cell junction; occluding junction
Parent terms: is a cell-cell junction
Child terms with annotated genes: bicellular tight junction (83); tricellular tight junction (1)
